negative regulation of osteoblast differentiation (GO:0045668)
Homo sapiens, miEAA, GO Annotations mature

microRNAs (14):
hsa-miR-100-5p, hsa-miR-106a-5p, hsa-miR-125b-5p, hsa-miR-138-5p, hsa-miR-140-5p, hsa-miR-17-5p, hsa-miR-205-5p, hsa-miR-208a-3p, hsa-miR-214-3p, hsa-miR-665, hsa-miR-675-5p, hsa-miR-9-5p, hsa-miR-93-5p, hsa-miR-98-5p
